Organism: Homo sapiens
Source: TransmiR v3, ChIP-seq

Level 1: binding at a predicted promoter (5):
- hsa-mir-12136
- hsa-mir-4263
- hsa-mir-4757
- hsa-mir-4999
- hsa-mir-564

Level 2: binding at a promoter supported by high-throughput data (6):
- hsa-mir-583
- hsa-mir-940
- hsa-mir-4727
- hsa-mir-1236
- hsa-mir-4642
- hsa-mir-3677

Transcription factor: KHSRP (KH-type splicing regulatory protein)
